# generalized epilepsy with febrile seizures plus 1

Organism: Rattus norvegicus
Source: Rat Genome Database disease ontology annotations
Evidence codes: ISO sequence orthology

A generalized epilepsy with febrile seizures plus that has material basis in heterozygous mutation in SCN1B on chromosome 19q13.11.

Genes annotated directly (2):
- Scn1a (sodium voltage-gated channel alpha subunit 1): ISO from ClinVar PMID:11254444
- Scn1b (sodium voltage-gated channel beta subunit 1): ISO from CTD; ISO from OMIM; ISO from ClinVar PMID:16199547

Identifier: DOID:0111302
Synonyms: GEFS+1; GEFSP1; GEFS, type 1; generalised epilepsy with febrile seizures plus 1; generalised epilepsy with febrile seizures plus type 1; generalized epilepsy with febrile seizures plus, type 1
Parent terms: is a generalized epilepsy with febrile seizures plus
